Organism: Schizosaccharomyces pombe
Source: Gene Ontology annotations
Aspect: molecular function
Evidence codes: IDA direct assay

Genes annotated directly (1):
- thp1: enables, IDA PMID:18789404

GO term: xanthine DNA N-glycosylase activity
DNA N-glycosylase activity acting on deaminated guanine (xanthine).
Identifier: GO:0097508
Parent terms: is a deaminated base DNA N-glycosylase activity
